Organism: Homo sapiens
Source: KEA3, STRING.bind library
Content: physical partners from STRING

Interacting proteins (11):
- MAPK14 (mitogen-activated protein kinase 14)
- NFAT5 (nuclear factor of activated T cells 5)
- PARD3 (par-3 family cell polarity regulator)
- SCARB1 (scavenger receptor class B member 1)
- SFN (stratifin)
- YWHAB (tyrosine 3-monooxygenase/tryptophan 5-monooxygenase activation protein beta)
- YWHAE (tyrosine 3-monooxygenase/tryptophan 5-monooxygenase activation protein epsilon)
- YWHAG (tyrosine 3-monooxygenase/tryptophan 5-monooxygenase activation protein gamma)
- YWHAH (tyrosine 3-monooxygenase/tryptophan 5-monooxygenase activation protein eta)
- YWHAQ (tyrosine 3-monooxygenase/tryptophan 5-monooxygenase activation protein theta)
- YWHAZ (tyrosine 3-monooxygenase/tryptophan 5-monooxygenase activation protein zeta)

Kinase: SIK1 (salt inducible kinase 1)
